Organism: Sus scrofa
Source: Gene Ontology annotations
Aspect: molecular function
Evidence codes: IBA biological aspect of ancestor; IEA electronic annotation; ISS sequence or structural similarity

Genes annotated directly (1):
- GPR15LG: enables, IEA; ISS

Genes annotated directly: enables, IBA; IEA (4):
ARRB1, CORT, GPRASP2, TAFA5

Genes annotated directly: enables, IEA (24):
- ARRB2 (arrestin beta 2)
- DNAJA1 (DnaJ heat shock protein family (Hsp40) member A1)
- FYN (FYN proto-oncogene, Src family tyrosine kinase)
- GNA11 (G protein subunit alpha 11)
- GNA12 (G protein subunit alpha 12)
- GNA13 (G protein subunit alpha 13)
- GNA14 (G protein subunit alpha 14)
- GNA15 (G protein subunit alpha 15)
- GNAQ (G protein subunit alpha q)
- HSPA8 (heat shock protein family A (Hsp70) member 8)
- INSL3 (insulin like 3)
- MARCO
- PACRG (parkin coregulated)
- PPY (pancreatic polypeptide)
- RSPO1 (R-spondin 1)
- S1PR1
- S1PR2
- SCT (secretin)
- STUB1 (STIP1 homology and U-box containing protein 1)
- TUB (TUB bipartite transcription factor)
- TULP3 (TUB like protein 3)
- UCN2 (urocortin 2)
- USP20 (ubiquitin specific peptidase 20)
- USP33 (ubiquitin specific peptidase 33)

Genes annotated directly: enables, IEA; IBA (4):
- ARHGEF11 (Rho guanine nucleotide exchange factor 11)
- ARHGEF12 (Rho guanine nucleotide exchange factor 12)
- NPB (neuropeptide B)
- NPW (neuropeptide W)

Genes annotated directly: enables, IBA (5):
GRK2, GRK3, RLN3, SAG, UTS2B

Further genes annotated to more specific terms (171):
A0A286ZQ00, A0A287BFR1, A0A8W4F6C3, ACE, ADA2, ADCYAP1, ADM, ADRA2A, ADRA2C, ADRB1, AGRP, AGT, AGTR1, AKAP5, AMCF-II, APELA, APLN, APLP1, ARRDC3, ASIP, AVP, BBS1, BDKRB2, C3, CAV2,
CCDC88C, CCL1, CCL11, CCL14, CCL16, CCL17, CCL19, CCL2, CCL20, CCL21, CCL22, CCL24, CCL25, CCL26, CCL27, CCL28, CCL3L1, CCL4, CCL5, CCL8, CCR2, CCRL2, CKLF, CLIC6, CNRIP1,
CRH, CRSP-2, CRSP3, CTHRC1, CX3CL1, CX3CR1, CXCL10, CXCL11, CXCL12, CXCL13, CXCL14, CXCL16, CXCL2, CXCL8, CXCL9, DEFB4A, DNAJC14, DVL1, DVL2, DVL3, EDN1, EDN2, EDN3, F1S983, FEM1A,
FZD1, FZD7, GAL, GCG, GHRL, GIP, GNAO1, GNAS, GOPC, GPHA2, GPHB5, HCRT, HOMER1, HOMER2, HOMER3, LOC100516039, LOC100520680, LOC100525396, LOC102165807, LOC110257049, LOC110257188, LOC110260932, LOC396563, LRP6, MAGI3,
MLN, MRAP, MSMP, NARS1, NDP, NEDD4, NES, NMB, NMU, NPFFR2, NPPA, NPY, NTS, OXT, P2RY1, P2RY2, PDYN, PENK, PHB1, PMCH, PNOC, PPBP, PRLH, PSMC5, PTCH2,
PTGER1, PTH, PYY, QRFP, RALA, RAPGEF2, REEP1, RNF215, RNF43, RPGRIP1L, RSPO3, RTP1, RTP2, RTP3, RTP4, RTP5, S100A14, SFRP1, SPAG11, TAC1, TFF2, TMED2, UCHL1, UCN, USP4,
VIP, VPS35, WNT1, WNT10A, WNT10B, WNT11, WNT16, WNT2, WNT2B, WNT3, WNT3A, WNT5A, WNT5B, WNT6, WNT7A, WNT8A, WNT8B, WNT9A, WNT9B, XCL1, ZNRF3

GO term: G protein-coupled receptor binding
Binding to a G protein-coupled receptor.
Identifier: GO:0001664
Synonyms: G protein coupled receptor binding; G-protein coupled receptor binding
Parent terms: is a signaling receptor binding
Child terms with annotated genes: frizzled binding (34); smoothened binding (3); thyrotropin-releasing hormone receptor binding (3); opioid receptor binding (5); adenosine receptor binding (4); adrenergic receptor binding (9); adrenomedullin receptor binding (1); angiotensin receptor binding (4); bradykinin receptor binding (2); C5a anaphylatoxin chemotactic receptor binding (1); calcitonin receptor binding (4); cannabinoid receptor binding (1); endothelial differentiation G protein-coupled receptor binding (2); gastric inhibitory polypeptide receptor binding (1); ghrelin receptor binding (1); glucagon receptor binding (2); motilin receptor binding (1); olfactory receptor binding (6); oxytocin receptor binding (1); parathyroid hormone receptor binding (1); prostanoid receptor binding (2); proteinase activated receptor binding (1); vasopressin receptor binding (1); G protein-coupled glutamate receptor binding (3); chemokine receptor binding (54); dopamine receptor binding (9); neuropeptide receptor binding (27)
